# G protein-coupled ATP receptor activity

Organism: Bos taurus
Source: Gene Ontology annotations
Aspect: molecular function
Evidence codes: IBA biological aspect of ancestor; IEA electronic annotation

Combining with ATP and transmitting the signal across the membrane by activating an associated G-protein; promotes the exchange of GDP for GTP on the alpha subunit of a heterotrimeric G-protein complex.

Genes annotated directly (2):
- P2RY1 (purinergic receptor P2Y1): enables, IBA
- P2RY11 (purinergic receptor P2Y11): enables, IBA; IEA

Identifier: GO:0045031
Parent terms: is a G protein-coupled purinergic nucleotide receptor activity
